Disease: central precocious puberty
Species: Homo sapiens
Database: GenCC gene-disease validity submissions
Identifier: MONDO:0019165

Genes (1):
- DLK1 (delta like non-canonical Notch ligand 1): strong (autosomal dominant, PanelApp Australia) PMID:28324015 PMID:30462238
